# alpha-1,2-mannosyltransferase activity

Organism: Mus musculus
Source: Gene Ontology annotations
Aspect: molecular function
Evidence codes: IBA biological aspect of ancestor; ISO sequence orthology

Catalysis of the transfer of a mannose residue to an oligosaccharide, forming an alpha-(1->2) linkage.

Genes annotated directly (3):
- Alg9 (ALG9 alpha-1,2-mannosyltransferase): enables, IBA
- Pigb (phosphatidylinositol glycan anchor biosynthesis, class B): enables, IBA; ISO
- Pigz (phosphatidylinositol glycan anchor biosynthesis, class Z): enables, IBA; ISO

Further genes annotated to more specific terms (1):
Alg11

Identifier: GO:0000026
Parent terms: is a mannosyltransferase activity
Child terms with annotated genes: GDP-Man:Man(3)GlcNAc(2)-PP-Dol alpha-1,2-mannosyltransferase activity (1); dol-P-Man:Man(8)GlcNAc(2)-PP-Dol alpha-1,2-mannosyltransferase activity (1); dol-P-Man:Man(6)GlcNAc(2)-PP-Dol alpha-1,2-mannosyltransferase activity (1); dol-P-Man:Man(2)GlcN-acyl-PI alpha-1,2-mannosyltransferase activity (1); dol-P-Man:Man(3)GlcN-acyl-PI alpha-1,2-mannosyltransferase activity (1)
